GO term: zona limitans intrathalamica formation
Species: Danio rerio
Database: Gene Ontology annotations
Description: The formation of the narrow stripe of cells that lies between the prospective dorsal and ventral thalami. This boundary contains signals that pattern the prethalamic and thalamic territories of the future mid-diencephalon.
Identifier: GO:0022006
Synonyms: zli biosynthesis; zli formation
Parent terms: is a formation of anatomical boundary; part of rostrocaudal neural tube patterning
Aspect: biological process
Evidence codes: IMP mutant phenotype

Genes annotated directly (1):
- apc (APC regulator of WNT signaling pathway): acts upstream of or within, IMP PMID:19397905
